Organism: Homo sapiens
Source: Harmonizome dataset Pathway Commons Protein-Protein Interactions
Set type: interacting protein
Association: protein-protein associations from low-throughput or high-throughput protein-protein interaction data
Measurement: association by data aggregation

Genes (152):
ABLIM1 AGAP3 AMPD2 APC APP ARAF ARHGEF2 BAD BAIAP2 BLTP3B BRAF CAMKK1 CBL CCDC6 CDC25C CDC42EP1 CDK16 CDK17 CDK18 CEP170 CEP170B CEP350 CLASP1 CLASP2 CRTC2
CRTC3 CYFIP2 CYLD DDX6 DENND1A DENND4A DENND4C DMTN DOCK11 EDC3 EIF4E2 ELAVL1 EPB41L3 EXO1 FOXO3 GAPVD1 GARRE1 GIGYF1 GIGYF2 GRIP1 HDAC4 HDAC5 HDAC7 HGS HMGB1
IRS2 IRS4 KIAA0930 KIAA1671 KIF1B KIF1C KLC2 KLC4 KSR1 LARP1 LIMA1 LMO7 LUZP1 MAP2K1 MAP2K2 MAP3K2 MAPK1 MAPK12 MAPK3 MAPRE1 MARK1 MARK2 MARK3 MAST2 MTMR12
MTREX NADK NCKAP1 NCKIPSD NELFA NELFB NF1 PAK4 PARP8 PDCD6IP PFKFB2 PHLDB2 PI4KB PIK3C2A PKP2 PLEKHA5 PLEKHA7 PPFIA1 PPFIBP1 PPM1H PPP2R5D PTPN13 PTPN14 PUM1 R3HDM1
R3HDM2 RAB11FIP1 RAB11FIP2 RAF1 RALGPS2 RAPGEF6 RASAL2 REEP4 RICTOR RPS6KA2 RPS6KA3 RTKN SACK1B SAMD4A SAMD4B SH3PXD2A SH3RF1 SH3RF3 SHKBP1 SHROOM3 SIPA1L3 SORBS1 SORBS2 SRGAP2 STAM
STK3 TANC2 TBC1D1 TBC1D22A TBC1D22B TBC1D4 TBC1D5 TP53BP2 TPD52L1 TRIM32 TRIO TSC2 TTC28 UBC USP54 USP8 VIPAS39 VPS33B WNK1 YWHAB YWHAE YWHAG YWHAH YWHAQ YWHAZ
ZCCHC8 ZFP36L2

Gene list: NAV1
neuron navigator 1. This gene belongs to the neuron navigator family and is expressed predominantly in the nervous system. The encoded protein contains coiled-coil domains and a conserved AAA domain characteristic for ATPases associated with a variety of cellular activities. This gene is similar to unc-53, a Caenorhabditis elegans gene involved in axon guidance. The exact function of this gene is not known, but it is thought to play a role in in neuronal development and regeneration. Alternative splicing results in multiple transcript variants. [provided by RefSeq, Nov 2009] (NCBI Entrez Gene Database, 89796)
Link: http://www.ncbi.nlm.nih.gov/gene/89796
